negative regulation of Ras protein signal transduction
Sus scrofa, Gene Ontology annotations

Any process that stops, prevents, or reduces the frequency, rate or extent of Ras protein signal transduction.

Identifier: GO:0046580
Synonyms: down regulation of Ras protein signal transduction; down-regulation of Ras protein signal transduction; downregulation of Ras protein signal transduction
Parent terms: is a regulation of Ras protein signal transduction; is a negative regulation of small GTPase mediated signal transduction
Regulates: negatively regulates Ras protein signal transduction
Aspect: biological process
Evidence codes: IBA biological aspect of ancestor; IEA electronic annotation; ISS sequence or structural similarity

Genes annotated directly (5):
- SPRY2 (sprouty RTK signaling antagonist 2): involved in, IBA
- SPRY3 (sprouty RTK signaling antagonist 3): involved in, IBA
- FBP1 (fructose-bisphosphatase 1): involved in, ISS; IEA
- SPRY1 (sprouty RTK signaling antagonist 1): involved in, IBA
- STAMBP (STAM binding protein): involved in, IBA; IEA

Genes annotated directly: involved in, IEA (11):
- RASAL1 (RAS protein activator like 1)
- MAPKAP1 (MAPK associated protein 1)
- NUP62 (nucleoporin 62)
- MFN2 (mitofusin 2)
- RASA3 (RAS p21 protein activator 3)
- DAB2IP (DAB2 interacting protein)
- EPHB2 (EPH receptor B2)
- RASAL3 (RAS protein activator like 3)
- SYNGAP1 (synaptic Ras GTPase activating protein 1)
- LZTR1 (leucine zipper like post translational regulator 1)
- RASA2 (RAS p21 protein activator 2)
